Organism: Macaca mulatta
Source: Gene Ontology annotations
Aspect: biological process
Evidence codes: IBA biological aspect of ancestor; IEA electronic annotation

Genes annotated directly (2):
- PRND (prion like protein doppel): involved in, IBA; IEA
- TEX46 (testis expressed 46): involved in, IBA; IEA

Genes annotated directly: involved in, IEA (11):
- FETUB (fetuin B)
- ITPR1 (inositol 1,4,5-trisphosphate receptor type 1)
- NPR2 (natriuretic peptide receptor 2)
- IZUMO1R (IZUMO1 receptor, JUNO)
- SPAM1 (sperm adhesion molecule 1)
- CD9 (CD9 molecule)
- ACR (acrosin)
- HEXB (hexosaminidase subunit beta)
- SPA17 (sperm autoantigenic protein 17)
- SLC22A16 (solute carrier family 22 member 16)
- ADCY3 (adenylate cyclase 3)

Genes annotated directly: involved in, IBA (6):
- CCDC136 (coiled-coil domain containing 136)
- CECR2 (CECR2 histone acetyl-lysine reader)
- DCST2 (DC-STAMP domain containing 2)
- TRPC3 (transient receptor potential cation channel subfamily C member 3)
- TRPC6 (transient receptor potential cation channel subfamily C member 6)
- TRPC7 (transient receptor potential cation channel subfamily C member 7)

Further genes annotated to more specific terms (45):
TNP2, PLCB1, ZP4, EQTN, TEX101, SPPL2C, HYAL3, LY6K, SPACA5, SPACA3, SPESP1, FIMP1, A0A5F7ZIX6, MYH9, ZP3, IFTAP, ZPBP, RAB3A, UBAP2L, ZP2, ADAM18, LYZL6, TMEM95, LYZL4, TRIM36,
ADAM2, ZP1, LOC709999, WEE2, SPATA46, RIMS1, SPACA4, ASTL, ALDOA, ADAM1, SOFU1, VDAC2, SPACA6, IZUMO1, TMEM81, PLCZ1, SYT6, ABHD2, DCST1, ZPBP2

GO term: single fertilization
The union of male and female gametes to form a zygote.
Identifier: GO:0007338
Parent terms: is a fertilization
Child terms with annotated genes: acrosome reaction (13); penetration of zona pellucida (2); fusion of sperm to egg plasma membrane involved in single fertilization (17); egg activation (8); sperm-egg recognition (26); female pronucleus assembly (1)
